Organism: Mus musculus
Source: Mouse Genome Informatics, Mammalian Phenotype annotations of single-gene genotypes

Genes whose perturbation gives this phenotype (11):
- Adcy3 (adenylate cyclase 3): Adcy3<tm1Drs>/Adcy3<tm1Drs> PMID:26868444
- Bdnf (brain derived neurotrophic factor): Bdnf<tm1Flee>/Bdnf<tm1Flee> PMID:17023662; Bdnf<tm1Flee>/Bdnf<+> PMID:17023662; Bdnf<tm1Par>/Bdnf<+> PMID:17023662
- Cplx2 (complexin 2): Cplx2<tm1Bros>/Cplx2<tm1Bros> PMID:20412316
- Dyrk1a (dual-specificity tyrosine phosphorylation regulated kinase 1a): Dyrk1a<tm1Mla>/Dyrk1a<+> PMID:22293606
- Foxg1 (forkhead box G1): Foxg1<tm1(cre)Skm>/Foxg1<+> PMID:17640820
- Immt (inner membrane protein, mitochondrial): Immt<Gt(AW0256)Wtsi>/Immt<+> PMID:36974636
- Nr2f1 (nuclear receptor subfamily 2, group F, member 1): Nr2f1<tm1Mjts>/Nr2f1<+> PMID:31600777
- Slc6a8 (solute carrier family 6 (neurotransmitter transporter, creatine), member 8): Slc6a8<tm1.2Lbar>/Y PMID:27466184
- Tcf4 (transcription factor 4): Tcf4<tm1a(EUCOMM)Wtsi>/Tcf4<+> PMID:29588831
- Trappc9 (trafficking protein particle complex 9): Trappc9<em1Xyli>/Trappc9<em1Xyli> PMID:33208359
- Zdhhc17 (zinc finger, DHHC domain containing 17): Zdhhc17<Gt(RRJ233)Byg>/Zdhhc17<Gt(RRJ233)Byg> PMID:21775500

Phenotype: decreased hippocampus volume
decrease from the average range of the hippocampus volume compared to normal
Identifier: MP:0020083
Parent terms: is a small hippocampus
